microRNA set: TMED8
Species: Homo sapiens
Database: miEAA, miRTarBase mature

microRNAs (11):
hsa-miR-134-3p, hsa-miR-183-5p, hsa-miR-3664-5p, hsa-miR-3688-5p, hsa-miR-375-3p, hsa-miR-383-3p, hsa-miR-4793-3p, hsa-miR-4999-3p, hsa-miR-7114-5p, hsa-miR-7703, hsa-miR-891a-3p
